Organism: Homo sapiens
Source: Harmonizome dataset DGIdb Drug Targets 2026
Set type: drug
Association: protein-drug associations by data aggregation and curation
Measurement: association by data aggregation

Genes (10):
- SCN7A (sodium voltage-gated channel alpha subunit 7)
- SCN11A (sodium voltage-gated channel alpha subunit 11)
- SCN3A (sodium voltage-gated channel alpha subunit 3)
- SCN4A (sodium voltage-gated channel alpha subunit 4)
- SCN2A (sodium voltage-gated channel alpha subunit 2)
- SCN8A (sodium voltage-gated channel alpha subunit 8)
- SCN1A (sodium voltage-gated channel alpha subunit 1)
- SCN10A (sodium voltage-gated channel alpha subunit 10)
- SCN9A (sodium voltage-gated channel alpha subunit 9)
- SCN5A (sodium voltage-gated channel alpha subunit 5)

Gene list: ENCAINIDE HYDROCHLORIDE
Link: https://dgidb.org/results?searchType=drug&searchTerms=ENCAINIDE HYDROCHLORIDE
